# positive regulation of NK T cell activation (GO:0051135)

Organism: Mus musculus
Source: miEAA, GO Annotations indirect mature

microRNAs (7):
- mmu-miR-3100-3p
- mmu-miR-377-3p
- mmu-miR-466d-5p
- mmu-miR-466i-5p
- mmu-miR-466k
- mmu-miR-466l-5p
- mmu-miR-542-3p
